Organism: Homo sapiens
Source: DSigDB
Evidence: ChEMBL activity

Targets (4):
- PPARG (peroxisome proliferator activated receptor gamma)
- HDAC1 (histone deacetylase 1)
- HDAC6 (histone deacetylase 6)
- SIRT1 (sirtuin 1)

Compound: Psammaplin A
